# Esthesioneuroblastoma

Organism: Homo sapiens
Source: Enrichr library Rare Diseases AutoRIF ARCHS4 Predictions
Set type: genes associated with a disease
Resource: https://amp.pharm.mssm.edu/geneshot/

Genes (200):
ABL1, ACIN1, ACTN4, AKT1, ANAPC2, ANKRD52, AP1B1, AP3D1, APH1A, APP, ARFGAP1, ARHGAP35, ARHGEF11, ATN1, ATRN, ATXN2L, ATXN7L3, BAG6, BCAR1, BLTP2, BSG, BTBD2, CALR, CAPN1, CAPNS1,
CARM1, CCAR2, CD81, CDC42BPB, CENPB, CHD4, CHERP, CHPF2, CIC, CLPTM1, CLUH, CNOT12, CNOT3, COL18A1, COPG1, CPSF7, CTNNA1, CTNND1, CYFIP1, DAB2IP, DAG1, DAPK3, DCAF15, DDB1, DGCR2,
DLST, DNM2, DVL3, EEF2, EIF3B, EIF4G1, EIF4H, ERF, EXOC7, FADS2, FAM168B, FBXL19, FLII, FLNA, FSCN1, GAK, GALNT2, GANAB, GATAD2A, GBF1, GCN1, GNA11, GNB1, GNB2, GPR107,
GRINA, GTF3C1, HCFC1, HDGF, HDLBP, HIRA, HMGXB3, HNRNPL, HNRNPUL1, HTT, ILF3, INCENP, INF2, INPPL1, INTS1, ISY1-RAB43, KDM5C, KHSRP, LAMB2, LAMC1, LAMP1, LASP1, LMNB2, LRP1, LRP5,
LRRC59, LSS, LZTS2, MEGF8, MGAT4B, MINK1, MLEC, MLLT1, MOGS, MPRIP, MYH9, MYO1C, NACC1, NAGLU, NCOR2, NDST1, NELFB, NEURL4, NFE2L1, NIBAN2, NOMO1, NOP9, NUCB1, NUMA1, P4HB,
PCNX3, PHRF1, PLCB3, PLEKHM2, PLXNA1, PLXNB2, PNPLA6, POLR2A, PRKCSH, PRPF19, PRPF8, PRR12, PRRC2A, PRRC2B, PSMD3, PTBP1, PTMS, PTPA, PTPN23, RAB35, RAB5C, RAD23B, RAVER1, REXO1, RRBP1,
RUSF1, SBF1, SCAF1, SCRIB, SDF4, SEC16A, SEC61A1, SELENON, SENP3, SEPTIN9, SERPINH1, SH3PXD2B, SHC1, SLC12A4, SLC38A10, SLC39A7, SLC4A2, SMARCD1, SMG5, SNX33, SREBF2, STRN4, SUPT5H, SUPT6H, SURF4,
SZRD1, TAOK2, TBC1D9B, TCF3, TFE3, TMEM259, TMEM63B, TRAF7, TRIM28, TRRAP, TTYH3, U2AF2, UBA1, UBTF, UPF1, USP19, USP5, VAV2, VCP, WDR1, WDR6, XAB2, YKT6, ZC3H7B, ZDHHC5
